Organism: Homo sapiens
Source: Harmonizome dataset Roadmap Epigenomics Histone Modification Site Profiles (part 2 of 2)
Set type: histone modification site profile
Association: gene-histone modification site profile associations by modification of histone near gene in cell or tissue
Measurement: histone DNA-binding by ChIP-seq

Genes, continued:
MYORG, MYPOP, MYRF, MYSM1, MZT2A, N4BP1, N4BP2L1, N4BP3, NAA16, NAA38, NAB1, NABP1, NACAD, NADK2, NAE1, NAGPA, NAMPT, NAPEPLD, NAPRT, NARS2, NBEA, NBPF3, NCAPD2, NCAPD3, NCAPG2,
NCAPH2, NCK1, NCKAP1, NCOA2, NCOA7, NCOR1, NDFIP1, NDUFA10, NDUFA2, NDUFA5, NDUFA6, NDUFA7, NDUFAF1, NDUFAF7, NDUFB5, NDUFB6, NDUFS2, NDUFS4, NDUFS6, NDUFV3, NECAP1, NECTIN3, NEIL3, NEK10, NEK3,
NELFA, NELFB, NEMP1, NEO1, NES, NEU1, NEU3, NEXN, NF2, NFASC, NFATC2, NFE2L2, NFRKB, NFXL1, NGDN, NHLRC1, NHLRC2, NHLRC3, NID1, NINL, NIPAL3, NIPBL, NIT2, NKAP, NKD2,
NLK, NLN, NMD3, NME1, NME1-NME2, NME7, NMNAT1, NMRAL1, NOAZFP, NOCT, NOL10, NOL8, NOL9, NOP2, NOP9, NOPCHAP1, NOVA1, NPAS3, NPAT, NPC1, NPHP1, NPHP4, NPRL3, NPTN, NR2C1,
NR2C2AP, NR2F1, NR4A2, NR4A3, NRBF2, NRDE2, NRIP1, NSA2, NSDHL, NSMAF, NSMCE1, NSMCE2, NSMCE3, NSUN3, NT5C3B, NT5M, NTAQ1, NTPCR, NUBPL, NUDT12, NUDT15, NUDT16L1, NUDT16L2P, NUDT18, NUDT19,
NUDT4, NUDT4B, NUDT5, NUDT7, NUDT9, NUFIP1, NUP107, NUP133, NUP160, NUP205, NUP210, NUP214, NUP35, NUP50, NUP54, NUP93, NUSAP1, NVL, NXPE3, OAS2, OAT, OBI1, OCIAD1, OCLN, ODF2,
ODF2L, OFD1, OIP5, OLA1, OMA1, OPA1, OPA3, OPHN1, OPRL1, ORMDL1, OSBPL10, OSBPL11, OSBPL1A, OSBPL6, OSGEPL1, OTUD4, OTUD6B, OXCT1, P3H4, P4HA1, P4HTM, PABPC1, PABPC4L, PACS1, PACSIN3,
PAFAH1B1, PAFAH2, PAIP2, PAK1, PAK1IP1, PAK6-AS1, PALB2, PALD1, PALS1, PAMR1, PAN3, PAN3-AS1, PANK1, PAPOLA, PAPSS1, PAQR3, PAQR4, PAQR8, PARL, PARP14, PARP16, PARP3, PARP4, PATL1, PAWR,
PAX5, PBK, PBLD, PBX3, PBXIP1, PCBD1, PCBP1, PCBP1-AS1, PCDH17, PCNX1, PCTP, PCYOX1L, PDCD10, PDCD2, PDCD5, PDCD6IP, PDCL3, PDE3A, PDE3B, PDE6D, PDE7A, PDHA1, PDHB, PDK4, PDRG1,
PDXDC1, PDXDC2P-NPIPB14P, PEAR1, PEG10, PELI2, PEMT, PERP, PEX13, PEX16, PEX3, PEX39, PEX7, PFAS, PFDN1, PFN4, PGAM1, PGAM5, PGAP1, PGAP6, PGBD1, PGD, PGM1, PGM2L1, PHC1, PHETA1,
PHETA2, PHF14, PHF20L1, PHF6, PHIP, PHKB, PHOSPHO2, PHOSPHO2-KLHL23, PHTF2, PI4K2B, PI4KA, PIAS1, PIBF1, PID1, PIERCE1, PIGB, PIGC, PIGF, PIGH, PIGK, PIGP, PIGU, PIGW, PIK3C3, PIK3R3,
PILRB, PIMREG, PIP4P2, PIP5K1A, PIP5K1B, PITHD1, PITPNB, PJA1, PKD2, PKD2L2, PKIA, PKN2, PKNOX1, PKP2, PKP3, PLAAT3, PLAAT5, PLAG1, PLAU, PLCB4, PLCE1, PLCL1, PLEK, PLEKHA3, PLEKHG1,
PLEKHH2, PLEKHM1P1, PLEKHM3, PLEKHO2, PLGRKT, PLOD1, PLOD3, PLPBP, PLRG1, PLSCR1, PLXDC2, PLXNA3, PMM1, PMM2, PMPCB, PMS1, PMS2P1, PMS2P3, PNKP, PNPLA4, PNPT1, PODNL1, PODXL, POGLUT3, POLD3,
POLD4, POLH, POLK, POLL, POLR2D, POLR2I, POLR2J3, POLR2M, POLR3G, POM121, POM121C, POMGNT2, POMP, POMT1, POMZP3, POR, POT1, POU2AF1, PPARA, PPARG, PPFIA1, PPHLN1, PPIA, PPID, PPIL4,
PPP1R13B, PPP1R14D, PPP1R2, PPP1R3C, PPP1R3G, PPP1R42, PPP2CB, PPP2R5C, PPP2R5E, PPP6R3, PPWD1, PQBP1, PRAF2, PRCD, PRCP, PRDM6, PRDX4, PRELID3A, PREPL, PRH1-PRR4, PRICKLE1, PRKAA1, PRKAA2, PRKACA, PRKACB,
PRKAG1, PRKAR1B, PRKAR2A, PRKAR2B, PRKCI, PRKD1, PRKD2, PRKG1, PRMT2IP, PRMT5, PRMT7, PRMT9, PRORSD1P, PROSER1, PROX1, PRPSAP1, PRR11, PRR12, PRR13, PRRG2, PRSS3, PRXL2A, PRXL2C, PSAP, PSAT1,
PSD4, PSEN1, PSMA1, PSMA7, PSMC2, PSMC3IP, PSMD11, PSMD14, PSMD3, PSMD4, PSMD6, PSMD9, PSMG1, PTBP2, PTBP3, PTCD2, PTDSS1, PTDSS2, PTER, PTGER2, PTGR2, PTK7, PTN, PTPDC1, PTPN11,
PTPN14, PTPN18, PTPN23, PTPRE, PTRH2, PTRHD1, PURG, PUS7L, PVR, PWWP2A, PXMP2, PXMP4, PXT1, PYDC1, PYGL, PYROXD1, QNG1, QRSL1, QTMAN, QTRT1, R3HDM4, RAB11A, RAB11FIP2, RAB22A, RAB28,
RAB2B, RAB31, RAB3A, RAB40B, RAB4A, RAB6B, RABEPK, RABGAP1, RABGAP1L, RABIF, RABL3, RACK1, RAD1, RAD17, RAD18, RAD23B, RAD51AP1, RAD51C, RAD52, RAI14, RALBP1, RAMAC, RAN, RANBP1, RANBP2,
RANBP9, RAP1GDS1, RAP2C, RAPH1, RARB, RASAL2, RASGEF1B, RASSF3, RASSF8, RBBP5, RBBP8, RBL1, RBM12B-AS1, RBM15, RBM17, RBM25, RBM26-AS1, RBM28, RBM39, RBM43, RBM45, RBMS2, RBMX, RBMX2, RBPJ,
RCHY1, RCL1, RCOR2, RCOR3, RCSD1, RECK, RECQL5, RELL2, REM1, RERG, RETREG1, REXO2, REXO4, RFC3, RFK, RFTN1, RFXANK, RFXAP, RGCC, RGS19, RGS5, RHBDF1, RHBDL2, RHOJ, RHPN2,
RIBC1, RIC8B, RICTOR, RIDA, RIMKLB, RIN1, RINL, RINT1, RIOK1, RIPOR2, RMND5A, RMP64, RNASEH1, RNF111, RNF125, RNF138P1, RNF146, RNF169, RNF180, RNF217-AS1, RNF220, RNF24, RNF25, RNF34, RNF6,
RNF7, RNFT1, RNFT2, RNGTT, RNMT, RNU11, ROGDI, RORC, RPA1, RPA2, RPAP1, RPGR, RPH3AL, RPL17, RPL17-C18orf32, RPL26L1, RPL30, RPL36AL, RPL39L, RPL7A, RPN2, RPP25, RPP25L, RPP40, RPRD1A,
RPRD1B, RPS15, RPS27A, RPS28, RPS5, RPS6KA3, RPS6KA6, RPS6KC1, RPTOR, RPUSD4, RRAGB, RRAGC, RRP1, RRP12, RRP15, RRP7A, RSBN1L, RSF1, RSL1D1, RSPH14, RSPH3, RSU1, RTF1, RTKN2, RTN4IP1,
RTN4RL2, RTTN, RUBCN, RUBCNL, RUNDC3B, RUNX1, RUSC2, RUVBL1, RWDD1, RWDD2A, RWDD4, RXYLT1, RYBP, RYK, S100A16, S100A2, S100PBP, S1PR4, SAAL1, SACK1B, SAMD1, SAMD12, SAMD5, SAMM50, SAMTOR,
SAP30BP, SAP30L, SARM1, SART1, SASH1, SAT1, SAV1, SBDS, SBDSP1, SBK1, SCAF1, SCAF4, SCAI, SCAMP1, SCAND3, SCARNA17, SCD5, SCFD2, SCN9A, SCO1, SCP2, SCPEP1, SCRIB, SCRN3, SCUBE2,
SCYL2, SDSL, SEC11A, SEC11C, SEC22C, SEC24C, SEC24D, SEC31A, SEC63, SELENOF, SELENOI, SELENOK, SELENOP, SEM1, SEMA3C, SEMA4B, SEMA4C, SEMA7A, SENP2, SENP5, SEPTIN11, SEPTIN7P2, SEPTIN7P9, SEPTIN8, SERAC1,
SERBP1, SERF2, SERGEF, SERHL2, SERP1, SERPING1, SERPINI1, SESTD1, SETD1A, SETD3, SETD4, SETDB1, SETDB2, SETMAR, SF3B3, SFR1, SFSWAP, SFT2D3, SFXN4, SGCE, SGK2, SGMS1, SGO2, SGPL1, SGTA,
SGTB, SH2B1, SH2D3A, SH2D5, SH3BGR, SH3GLB2, SH3PXD2B, SH3RF2, SH3YL1, SHF, SHMT1, SHOC2, SHROOM4, SHTN1, SIAH1, SIL1, SIN3B, SIPA1L3, SIRAL1, SIRT1, SIRT4, SIRT5, SKA1, SKA2, SKIC3,
SKIDA1, SKIL, SLAIN2, SLC10A7, SLC11A2, SLC12A2, SLC13A3, SLC15A3, SLC16A13, SLC16A2, SLC16A9, SLC18B1, SLC19A2, SLC1A1, SLC20A2, SLC24A3, SLC25A12, SLC25A15, SLC25A16, SLC25A21, SLC25A24, SLC25A27, SLC25A28, SLC25A32, SLC25A36,
SLC25A39, SLC25A40, SLC25A43, SLC25A53, SLC25A6, SLC26A6, SLC27A1, SLC27A3, SLC29A3, SLC2A8, SLC30A4, SLC30A7, SLC31A1, SLC35A1, SLC35A3, SLC35A5, SLC35B3, SLC35E3, SLC35F2, SLC35F5, SLC35G1, SLC35G6, SLC38A6, SLC39A14, SLC39A6,
SLC40A1, SLC49A3, SLC49A4, SLC4A1AP, SLC52A2, SLC60A2, SLC66A3, SLC67A2, SLC6A8, SLC7A6OS, SLC9A9, SLC9D1, SLFN13, SLIRP, SLIRP-OT1, SLTM, SMAD1, SMAP1, SMARCAL1, SMARCD1, SMARCE1, SMG8, SMIM26, SMIM29, SMIM7,
SMIM8, SMNDC1, SMYD4, SNAP29, SNAPC1, SNAPC3, SNCAIP, SNHG11, SNHG4, SNORA10, SNORA13, SNORA17A, SNORA31, SNORA4, SNORA5B, SNORA61, SNORA63, SNORD105B, SNORD27, SNORD28, SNORD45A, SNORD46, SNORD50B, SNORD58B, SNORD59B,
SNORD65, SNORD68, SNORD83B, SNORD95, SNRNP25, SNRNP27, SNRNP48, SNRPB2, SNRPE, SNRPF, SNU13, SNW1, SNX13, SNX19, SNX24, SNX27, SNX29, SNX8, SOCS7, SON, SORD, SOS2, SOWAHB, SOWAHD, SOX5,
SOX9, SPA17, SPACA5, SPAG1, SPAG16, SPATA18, SPATA2, SPATA20, SPATA7, SPATS2L, SPEF2, SPG21, SPHK1, SPICE1, SPIDR, SPIRE1, SPNS1, SPPL2A, SPPL3, SPRING1, SPRYD7, SPSB3, SPTAN1, SPTLC2, SQLE,
SRA1, SREK1, SRP19, SRSF11, SRXN1, SS18L1, SSB, SSBP2, SSR1, SSR2, SSR3, SSR4, ST20, ST6GALNAC5, ST7, ST7L, STAG3L4, STAMBP, STBD1, STIL, STK11IP, STK26, STK32B, STK32C, STK36,
STON1, STON1-GTF2A1L, STPG2, STRADA, STRBP, STRN3, STUM, STX11, STX17, STX2, STX6, STXBP4, STXBP5, STXBP6, STYX, SUB1, SUCLA2, SUCLG2, SUCO, SUGCT, SUGP2, SUGT1P1, SUGT1P3, SULT1C4, SUMF1,
SUMF2, SUMO1, SUMO3, SUN2, SUOX, SUPT16H, SUPT3H, SUPT7L, SUPV3L1, SUV39H1, SWAP70, SYK, SYNCRIP, SYNGR4, SYNJ2BP, SYNJ2BP-COX16, SYNRG, SYT11, SYTL1, SYTL4, TAB2, TAB3, TACO1, TACR1, TAF4,
TAF4B, TAF5, TAF9, TAF9B, TAMM41, TANGO6, TARBP1, TARS1, TARS2, TASP1, TBC1D14, TBC1D19, TBC1D2, TBC1D24, TBC1D31, TBC1D32, TBC1D4, TBC1D8B, TBC1D9, TBC1D9B, TBCEL, TBCK, TBK1, TBKBP1, TBL1XR1,
TBL3, TCAP, TCP1, TCTN1, TCTN3, TEC, TECPR2, TEFM, TEKT3, TEN1, TEN1-CDK3, TEPSIN, TESK1, TEX22, TEX30, TEX9, TFCP2, TFDP2, TFG, TFIP11, TGFBR1, THAP10, THAP12, THAP5, THAP6,
THEM4, THEM6, THG1L, THOC1, THSD1P1, THUMPD2, THUMPD3, TICAM1, TICAM2, TIGD4, TIGD7, TIMM13, TIMM17B, TIMM50, TIMM8A, TIMM9, TIPARP, TIPIN, TIPRL, TJP1, TLCD4-RWDD3, TLR4, TLR5, TM2D1, TM4SF1,
TMBIM6, TMC5, TMED10, TMED2, TMED5, TMEM106A, TMEM106B, TMEM109, TMEM117, TMEM123, TMEM125, TMEM126B, TMEM127, TMEM131, TMEM134, TMEM140, TMEM143, TMEM144, TMEM14C, TMEM158, TMEM160, TMEM161A, TMEM165, TMEM167A, TMEM17,
TMEM170B, TMEM175, TMEM176B, TMEM183A, TMEM183BP, TMEM186, TMEM203, TMEM209, TMEM220, TMEM229B, TMEM230, TMEM234, TMEM238, TMEM242, TMEM248, TMEM256, TMEM256-PLSCR3, TMEM26, TMEM263, TMEM41B, TMEM42, TMEM44, TMEM50A, TMEM50B, TMEM51,
TMEM51-AS1, TMEM53, TMEM54, TMEM60, TMEM64, TMEM68, TMEM69, TMEM79, TMEM98, TMEM9B, TMLHE, TMPO, TMPPE, TMPRSS4, TMSB4X, TMX1, TMX2, TMX2-CTNND1, TMX4, TNIP2, TNKS, TNKS2, TOMM70, TOP1MT, TOP3B,
TOP6BL, TOPBP1, TOR3A, TP53, TP53BP2, TPD52L1, TPGS2, TPST2, TRAF2, TRAF7, TRAIP, TRAP1, TRAPPC1, TRAPPC11, TRAPPC13, TRAPPC2, TRAPPC5, TRIAP1, TRIM21, TRIM23, TRIM33, TRIM37, TRIM52, TRIM68, TRIO,
TRIP4, TRIQK, TRIR, TRIT1, TRMT10A, TRMT2A, TRMT5, TRMT6, TRMT61B, TRNAU1AP, TROAP, TRPC4AP, TSACC, TSC22D3, TSC22D4, TSHZ1, TSHZ3, TSLIG3A, TSLIG3B, TSLIG3C, TSN, TSNARE1, TSNAX, TSNAX-DISC1, TSPAN12,
TSPAN3, TSPAN7, TSPYL3, TSR2, TTBK2, TTC13, TTC14, TTC19, TTC21A, TTC21B, TTC23L, TTC28, TTC28-AS1, TTC3, TTC39B, TTC4, TTC7A, TTC8, TTI1, TTI2, TTK, TTLL11, TTLL5, TTLL7, TTPAL,
TTYH2, TUBB6, TUBGCP2, TUBGCP3, TULP3, TUT4, TWF1, TWSG1, TXLNA, TXN, TXN2, TXNDC16, TXNRD1, TYROBP, TYW3, UBA52, UBA6, UBE2D1, UBE2D3, UBE2D4, UBE2E2, UBE2N, UBE2R2, UBE2V2, UBE2W,
UBE4A, UBLCP1, UBN1, UBN2, UBQLN1, UBR7, UBTD2, UBXN2A, UBXN7, UCHL3, UEVLD, UFL1, UFM1, UFSP2, UMPS, UNC13B, UNC5C, UNC79, UPF3B, UPP1, UQCC1, UQCRFS1, URB2, URGCP, USE1,
USF2, USO1, USP2, USP22, USP34, USP35, USP40, USP42, USP45, USP48, USP49, USP8, UTP6, VAMP5, VAPB, VASN, VBP1, VEZT, VGLL3, VMA21, VMAC, VMP1, VPS11, VPS13B, VPS13C,
VPS13D, VPS26A, VPS26B, VPS33A, VPS35, VPS35L, VPS37C, VPS50, VPS53, VPS8, VSIG10, VSIG10L, VSTM4, VTA1, VWA5A, VWA8, WARS2, WASF2, WASHC2C, WASHC4, WASHC5, WASL, WDFY3, WDFY3-AS2, WDR3,
WDR33, WDR35, WDR36, WDR37, WDR41, WDR45, WDR47, WDR53, WDR55, WDR59, WDR7, WDR91, WDR97, WFDC3, WIPF2, WIPI2, WNK1, WRAP73, WWOX, WWP1, XK, XKR6, XKR8, XPA, XPO4,
XPO5, XPO6, XPOT, XPR1, XRCC4, XRN2, XTBD1, YAE1, YAF2, YARS2, YEATS2, YIPF4, YRDC, YTHDC2, YWHAB, YWHAG, YY1AP1, ZACN, ZBED4, ZBTB16, ZBTB18, ZBTB20, ZBTB26, ZBTB35, ZBTB44,
ZBTB6, ZC2HC1A, ZC3H11A, ZC3H12C, ZC3H13, ZC3H14, ZC3H15, ZC3H6, ZC3H7B, ZC3H8, ZC3HC1, ZCCHC10, ZCCHC7, ZCRB1, ZDBF2, ZDHHC12, ZDHHC13, ZDHHC15, ZDHHC17, ZDHHC20, ZFAND3, ZFAND4, ZFAND6, ZFAS1, ZFP30,
ZFP37, ZFP62, ZFP82, ZFP90, ZFPL1, ZFPM2, ZFR, ZFX, ZHX1-C8orf76, ZIK1, ZKSCAN2, ZKSCAN7, ZMAT3, ZNF10, ZNF100, ZNF121, ZNF133, ZNF135, ZNF14, ZNF141, ZNF143, ZNF148, ZNF17, ZNF18, ZNF181,
ZNF182, ZNF189, ZNF20, ZNF204P, ZNF212, ZNF215, ZNF221, ZNF223, ZNF225, ZNF227, ZNF23, ZNF230, ZNF234, ZNF235, ZNF25, ZNF251, ZNF252P, ZNF252P-AS1, ZNF26, ZNF260, ZNF271P, ZNF273, ZNF28, ZNF284, ZNF300P1,
ZNF318, ZNF319, ZNF32, ZNF322, ZNF326, ZNF333, ZNF334, ZNF33A, ZNF33B, ZNF346, ZNF35, ZNF354B, ZNF354C, ZNF37A, ZNF37BP, ZNF382, ZNF391, ZNF410, ZNF419, ZNF420, ZNF429, ZNF430, ZNF431, ZNF438, ZNF440,
ZNF442, ZNF443, ZNF460, ZNF462, ZNF467, ZNF468, ZNF470, ZNF484, ZNF486, ZNF487, ZNF490, ZNF491, ZNF502, ZNF506, ZNF513, ZNF519, ZNF524, ZNF528, ZNF529, ZNF543, ZNF548, ZNF554, ZNF555, ZNF559, ZNF559-ZNF177,
ZNF561, ZNF564, ZNF565, ZNF566, ZNF568, ZNF571, ZNF573, ZNF577, ZNF579, ZNF582, ZNF584, ZNF585B, ZNF589, ZNF594, ZNF599, ZNF610, ZNF611, ZNF613, ZNF614, ZNF615, ZNF619, ZNF620, ZNF621, ZNF622, ZNF624,
ZNF630, ZNF649, ZNF662, ZNF668, ZNF670, ZNF670-ZNF695, ZNF671, ZNF677, ZNF678, ZNF680, ZNF682, ZNF696, ZNF697, ZNF700, ZNF702P, ZNF703, ZNF717, ZNF727, ZNF738, ZNF74, ZNF749, ZNF75A, ZNF76, ZNF763, ZNF767P,
ZNF773, ZNF774, ZNF780B, ZNF781, ZNF784, ZNF785, ZNF786, ZNF788P, ZNF791, ZNF793, ZNF800, ZNF808, ZNF814, ZNF829, ZNF83, ZNF830, ZNF84, ZNF846, ZNF860, ZNF878, ZNF880, ZNF93, ZNFX1, ZNHIT1, ZNHIT6,
ZNRF2P1, ZNRF2P2, ZPR1, ZRANB2-AS1, ZRSR2, ZSCAN16, ZSCAN23, ZSCAN25, ZSCAN26, ZSCAN30, ZSWIM1, ZSWIM7, ZWINT, ZXDB, ZXDC

Gene list: H3K9ac_Rectal Smooth Muscle
